Organism: Homo sapiens
Source: HGNC gene groups

Members (5):
PLPPR2, PLPPR5, PLPPR1, PLPPR4, PLPPR3

Gene group: Phospholipid phosphatase related (PLPPR)
Identifier: HGNC group 1127
Parent terms: subgroup of Phospholipid phosphatase superfamily
